# FOXO4

Organism: Homo sapiens
Source: Harmonizome dataset JASPAR Predicted Human Transcription Factor Targets 2025
Set type: transcription factor
Association: target gene-transcription factor associations predicted using known transcription factor binding site motifs
Measurement: association by computational motif search

forkhead box O4. This gene encodes a member of the O class of winged helix/forkhead transcription factor family. Proteins encoded by this class are regulated by factors involved in growth and differentiation indicating they play a role in these processes. A translocation involving this gene on chromosome X and the homolog of the Drosophila trithorax gene, encoding a DNA binding protein, located on chromosome 11 is associated with leukemia. Multiple transcript variants encoding different isoforms have been found for this gene. [provided by RefSeq, Jan 2010] (NCBI Entrez Gene Database, 4303)

Genes (2500):
H4C15, H3C7, SPATA17, TCEAL6, CLEC1B, TMEM225B, H2BC4, PTP4A1, ZIM3, ADH7, ZBTB10, CP, BUB1B-PAK6, NPVF, OR5M1, OR5D14, DSPP, PMEL, PCDHA2, PAX5, NMUR2, GSTO1, TLR1, KRTAP2-2, NMI,
CSF2RA, VPS53, ACVR1B, VAPB, KIAA0408, DUT, BCHE, BPNT1, MSTN, CDC73, IFNA16, CENPVL1, CSNK2A2IP, PCDHGA5, ASB4, OR8H3, RGS1, CDH19, TRIM64, UFL1, GPATCH2, ST6GALNAC3, MS4A12, MAGED1, STEAP2,
CASD1, IFNA10, USP30, RGS21, NAGK, TRIM51G, CRYAB, ACSL5, TTC21B, NCKAP5, VTA1, F9, ATXN1L, GALP, HVCN1, SULT1C4, TOR1AIP1, IFNA7, SCN3A, PNISR, IFNA21, TSHB, POU5F1B, SH3BGRL2, OR4B1,
HEPACAM2, BMPER, EPHB1, MAGOHB, SERPINE3, ANKRD55, ASAH2, KRTAP2-3, CRIPTO3, PNKD, PABIR3, SUPT20HL2, LINC02762, CCR5AS, BTN3A3, KRTAP11-1, MAN2A2, DBF4, SSR3, SH3RF2, CTNNB1, ZNF674, OR4F29, OR4F21, OR4F16,
OR4A15, TVP23C-CDRT4, ZNF217, MRAS, MAGEA9, DEFA4, ARMCX5-GPRASP2, METAP2, NOX3, GRXCR2, CSN1S1, EYS, ATP13A5, PDE4D, KCTD18, CEP15, CD2, TJAP1, OR5V1, RBAK-RBAKDN, PLRG1, SDR42E2, ASDURF, LPAR4, CNGB3,
EIPR1, RAPGEF4, SPNS1, SLC19A1, TANK, LUM, BRPF3, STARD5, ZC2HC1B, TAS2R19, CYP7A1, MMP12, ATP5PB, A1CF, OR8K5, PIK3CA, VSNL1, PDE8B, OR2F2, LMO3, SMIM9, TRMT9B, CFH, BET1, CUL1,
TLR6, POLR1B, FGG, IFNA17, PLPP6, TUBB6, MYCT1, DEFB132, SH3BGRL, KANK1, OR4F17, IFI16, KRTAP5-7, CPNE1, NUDT13, FOLR3, NIPSNAP3A, ATAD2, CCDC190, MBL2, KLF17, DECR1, FETUB, OR10A7, GPRC6A,
OR2L13, HEATR1, CHTOP, ZNF532, TMEM41B, SELE, ZNF3, TMEM207, KLHL4, SLC71A1, TTC23L, GPR65, FDCSP, GNPDA1, ICOS, MYPN, PCDHB9, H2AC11, OR4P4, CUBN, OR2A7, ABI3BP, CYP4A22, PEX5, TAFA2,
CT83, SMARCA2, GIMAP6, KRTAP9-6, RGS18, PRRT1, S100A9, KCNRG, DUSP11, SEL1L, FBN2, TBP, UGT3A1, EEF1B2, NDUFS1, OR5B3, HEATR9, JARID2, CLEC2A, ANTXR2, ANGPTL1, RIPOR2, AMY2B, BAAT, ZMYND11,
STK24, FABP9, ABHD12B, NMBR, OR4N4, OR4N4C, PYDC5, TSPAN7, SERPINA9, MRPL37, OR2M3, OPN3, GUCY2F, VEPH1, GATB, NHLH2, FGB, SLITRK6, HLA-B, TMEM260, SPDYA, SLC16A4, SLCO1C1, POLG2, TAS2R40,
ATAT1, LACC1, ZNF705A, OR5H2, KRTAP9-8, PSKH2, ANXA10, SLC25A46, KRTAP19-1, OR5T3, MYRIP, PCDHA10, TIFA, GNAT3, HADH, FAM204A, MYH8, DMRTA1, TRIM23, RNASE3, XIAP, SLC25A40, NUTM2G, FASTKD3, ST18,
ZNG1E, CBLN2, TPD52L3, BLOC1S4, S100PBP, STK31, CPAMD8, HMGCS2, LY6S-AS1, KDM2B, FMO4, TDRD3, TRUB1, TENT2, NDUFA5, OR5AK2, DORIP1, AASDHPPT, KLRC4, OR11H7, KRTAP13-1, CHAC2, KCNJ1, TRIP4, PCLAF,
GAPT, PARP9, SEMG2, HDAC8, SERPINI2, FMC1-LUC7L2, OR2G6, SLITRK5, REPIN1, DNPEP, GFRAL, TOX4, OR2T7, EPCIP, CTSV, SLC13A1, HOXB8, TRIM59, CYLC1, GDI2, KDM5D, RBMXL2, BRDT, DEFB125, PTGER2,
ANGPTL7, OR5AR1, CCDC82, JRKL, TAX1BP1, PCDHA8, ABCB11, CD3E, SPON1, HRNR, RORA, IFIT1B, TLCD5, STRIT1, CR2, PNLIPRP3, EED, CALM1, LTV1, TMPRSS11A, GOLGA1, SEPTIN7, GLYAT, OPN1MW3, KRTAP9-4,
REXO2, GLOD5, C1QTNF7, SNX12, CTR9, HLA-DOA, GRM3, FGF12, CCL23, MBTPS2, SLCO1B1, NDNF, SERPINB10, GNAO1, FAM162A, MUC15, ZNF577, FKBP7, SYNPO2, DNAH8, SPEF1, SPANXA2, OR2A5, HEXB, JPT1,
NCBP1, WTAP, TSTD2, EXOSC9, OR8H2, NUDT19, OR4K14, KRTAP5-11, LOC105378220, OVCH2, STAT1, SNURF, WWTR1, RTP1, EVI2A, GJB3, SOS1, SUGCT, FCRL1, RNASE7, COMMD3-BMI1, SUMO4, TMT1A, CKMT1A, CKMT1B,
PPP1R16B, IFNA4, P2RY14, OR2T33, KCMF1, FXR1, PTPRC, SPICP3, EID1, PTRH2, ITM2C, ZBED6, ZC3H11A, ARHGEF6, CYP2E1, OR5K4, DMTF1, MAB21L1, GCC2, FBXL15, S1PR1, IRGM, PPP4R4, RASL12, ARHGEF10,
GC, GULP1, SPRY3, CXCL5, CLDN18, GLYATL3, IL3RA, INTS2, ZSWIM4, EXOSC2, NXPE1, KLK14, INMT, ANKRD12, NCAPG, ZNF397, ARID5B, AGFG1, EHBP1, KRT1, CDK1, FRMD6, DDX5, TET2, KLHL41,
PHF8, ZNF233, CEP63, TMEM258, FEN1, INSIG1, NDRG1, CLEC4G, SWT1, MPG, H3-5, ABCA6, TGDS, VN1R1, KRTAP19-4, CLVS1, FAM174B, TPO, OR4K13, SLC38A3, OR2W1, RPL27, CPA2, UBL7, SELENOV,
SPX, KRTAP9-2, THEM5, CDC14A, LSAMP, CXXC4, IFNG, UGT2B7, SUCO, MMP26, ICE1, DNAJB11, DTHD1, DNAAF1, HECTD2, EVI5, STOML3, RPP30, IL17F, EPG5, PHC3, CATSPERB, LRRK2, GLMN, CCDC43,
CAPZA2, PTPMT1, KLRK1, OR4D11, ANKRD44, CALCR, SLC17A4, TGFB2, THBS1, ZPBP, FYB2, CFLAR, PRKG2, PRIMPOL, STYK1, POLR3G, BAZ2A, HSFX3, OR10J5, LGMN, FAM47E-STBD1, NT5C1B-RDH14, PRSS58, ZNF451, COLEC12,
GALNT5, OCLN, UQCRHL, CCT2, OR1R1, KCNJ8, KIFBP, HMGCR, ADAMTS13, PCDHA6, SULF2, GPNMB, VIM, SP140, DHRS7, PCDHGB7, HTR3E, OR8J1, BICC1, MIS18BP1, TTF2, MRGPRX2, RGL4, SAMD3, KCTD3,
TMEM200A, SETD9, DDR1, MMP8, EFCAB13, SMIM8, ERLN, LARP7, FAM25G, WASF2, KIF5A, MAGEA8, TFAP4, IL26, ZFX, GPR45, CDKN1B, KIT, FABP4, TMEM272, DTNA, USP18, MBTPS1, BHMT2, MACIR,
ERGIC2, CFAP47, UTP4, WASH8P, PPP3CA, SLC22A1, CA3, SGK3, ADA2, CFAP300, MROH9, HLA-DQB2, PCDHGA10, FAM114A1, TAAR6, OR5T2, PITRM1, TMPRSS11D, RADX, PCNA, MAP1B, ABLIM3, RSRC1, AGO3, TOP2A,
TINAG, KRTAP5-2, EPC1, UBE2B, CDKL3, RAB9B, IDS, GBA3, TOR3A, RAD52, NARS2, OR5W2, AGTR2, PRNP, AGXT, WAS, ABCA9, POLR3E, MRPL47, NDUFB5, OR1L6, LYPD5, FIS1, HEATR6, ZNF283,
LRP12, EHHADH, EXOC1, IKZF3, SPMIP2, LHX9, MBD3L5, ABCA10, YPEL1, SPRR2E, TNKS2, TPD52L1, FAM114A2, MFAP3, FBXL22, SPDYE18, ALPK1, KBTBD3, SNCAIP, FKBP1C, ATP7A, PGK1, ITGBL1, ZNF670, PDE6C,
MCMDC2, JAM3, TAS2R8, ENAM, MMAA, NOX4, TTC36, MRPL30, RHBDD1, THYN1, ACAD8, GSTA2, TSPAN6, OR56A5, KIF6, OR51M1, ZNF883, MARCKS, MRNIP, GLRX5, NPIPB7, OR6C75, SCLT1, IGSF23, MAP4K2,
CEP55, MICAL1, CLEC4E, BRIP1, MYT1L, HSF2, OR6P1, HIGD1B, PLN, LRRC4C, TMEM94, OR6C3, TAS2R20, GNE, CILK1, KIR2DS2, ZNF610, ASB17, OR5A2, GUCY2C, NPRL3, KRTAP4-6, KRTAP9-7, ZNF488, RAI14,
TIGAR, OR12D1, DUS4L, OR4C6, SUFU, PKHD1, OR2M2, IMMP2L, FHIP2B, ABCB1, TLR7, NSRP1, TCN1, MIER3, OR8U1, ADD3, TMC3, RAD23B, GLYATL1, NIPAL3, ZFP42, PDE7B, LYPLAL1, OR2L3, SEMA3C,
PDHA2, NPNT, PMPCB, CD300LD, KANSL1, GARIN6, DCLRE1B, OR4A47, OR5K2, COL28A1, SLC9C1, KRABD4, GTF2I, ZNF391, SRD5A3, FSHB, TBC1D3I, POPDC2, CYYR1, FCRL4, AGR2, SLAMF7, GCA, HYLS1, PPIAP39,
NCAM1, MCUB, RFESD, GPHN, ANKUB1, EIF3C, ZNF852, TMEM165, PTHLH, KLRC4-KLRK1, RTP5, OR13C4, ASB14, AKNA, OR14C36, OR6K3, HLF, C1QTNF9B, CD83, TM9SF4, ACOD1, SLC9B2, CD84, MMP7, COL17A1,
TNIP3, LTBP1, MAZ, INF2, TM4SF1, GSTCD, OR7G1, OR11G2, HINT3, GCG, OR2AK2, LAMB4, UBAP1L, CAPNS1, KRTAP3-3, HINFP, FAM156A, KRT20, TFAP2D, COBLL1, PSMA7, LIX1, OR4L1, H2AL3, RNASE2,
DDX59-AS1, FGA, PLCD4, LANCL3, USP20, CD69, SCGB1C2, RAB27B, PPIAL4E, MGST1, KRTAP20-2, KRT33B, CCDC125, CRB1, GFI1B, CMTM3, TMEM52B, EXTL3, HEATR5B, CUL4A, LDLR, ARHGAP15, PSMB6, TSLP, B3GLCT,
MAGEH1, EIF3B, SNX8, RND3, CDRT15L2, MMS22L, TM2D3, ZNF483, RBM12B, ST3GAL3, TYW5, RDM1, FAM177B, MEF2C, MRPL10, LRRC46, PBLD, OPRM1, NMRAL1, MAPK8, IL2RA, KLHL9, THBS2, CEACAM21, EBLN1,
KRTAP10-7, OR2T6, PPDPFL, TRIQK, ATP6V0B, PREX2, GSTM5, UTRN, STMN2, ZNF484, PRPS1L1, TSACC, MAT2B, TMPO, DGKB, KCNMB3, ZNF212, LSM6, ZNF550, PRR23D2, POSTN, TOGARAM2, KLRF1, RRH, FILIP1,
GJA9, CPE, SPATA46, DCTN6, AKR1C1, TCP11X2, BRS3, PSMD1, LXN, MPZ, TAFA1, ALG10B, CCL13, TMPRSS11F, SRP14, TRAPPC3L, UBE2Z, PLEKHG1, SLF1, KLF6, PSMA5, SMIM30, ADRM1, PCSK2, LIPI,
MAN1C1, RHOJ, TCEAL1, GPR63, SELPLG, TRIM77, AMY1C, PCDHGB2, MSMO1, REG4, OMD, CD53, SULF1, OR13F1, WBP2, TRIM24, ARL6IP5, RPS15A, BMP2, ACACB, CPB2, TSPAN19, LRRIQ1, SPANXB1, FGFBP2,
WBP2NL, ASNS, H2AC20, AIFM2, IGSF1, TRIM26, RAB26, IL24, SCN1A, CCDC149, SNAI2, VSIG4, BMX, KCNJ13, CDC42SE2, ATP6V1G1, SLFN12, TBC1D22A, SCN2A, OR4N2, KCNE2, OAT, LIFR, IGFL4, SOCS2,
OR51I1, HLA-DOB, CERCAM, CCR3, DNTT, IFT54, HSD17B13, KCNK10, CSAG2, DYNC1I2, PPIB, ABHD5, SLC16A9, H3-3A, PAK4, RHPN1, FPGT-TNNI3K, BROX, SPDL1, OOSP1, IFTAP, ZNF19, LRRN3, KCNK2, GID4,
NUDCD1, ATPAF2, XCL1, PIKFYVE, TLL1, EIF2D, CEACAM6, HADHB, MED20, VAMP4, MIGA1, CAPN7, OR2L5, MASTL, PDSS2, MAP9, COLEC11, SNRPB, OR1D2, C2CD4A, TCP11L1, POP7, SF3B4, ECM2, DRC2,
SMIM19, DNAH6, MAP3K19, DSCAM, ETV1, ERCC4, FBXO45, IRF1, SPAG6, TMEM128, PRORP, PPY, STAU2, FAM234B, ZNF737, GBP6, METTL17, LAIR2, IFNW1, DNALI1, KLHL8, ZNF793, GDAP2, WDR3, TRIM6-TRIM34,
FAM237B, GUCA1ANB-GUCA1A, CD99, PRICKLE1, CA9, RNF19A, MXRA8, DNAAF3, TRPM3, SIAH3, DEUP1, DCSTAMP, TGM1, SPAG8, DPEP2, DIPK1A, CREBZF, NGLY1, ELAC1, PDIK1L, TAAR1, OR52K1, TCIM, SAP30, ASB9,
P2RX3, IL9R, CYP3A7-CYP3A51P, ACKR1, OR4K1, DLX4, COMMD10, SCGB1A1, GLB1L3, ARRDC2, TMEM98, ABCA8, TCEANC2, LHFPL5, ZNF518A, RICTOR, BIK, REEP3, MAML3, GHRL, SUZ12, YIPF4, TKFC, KIF14, IMPG1,
MC3R, WFDC11, TCHHL1, PRKAR2B, UNC119B, DDX3X, AP1AR, NOTCH2, AMPD2, TIMM9, KIAA0586, FIRRM, B4GALT3, CXCL8, ACMSD, BPIFB4, MED23, ENPP3, TOPBP1, DEF8, CDKAL1, LRRTM4, FDFT1, BASP1, MPV17,
MSR1, DEFB115, TRIM44, OR5B12, MTF2, TERB2, FYCO1, SPRR1B, KCNN4, CLRN1, OR5M11, TMEM14B, RHBDL2, DNASE2B, OCRL, HLA-DRB5, RSAD2, AARS2, SERTAD4, IDO2, H2BC15, ARHGAP12, ADARB1, NT5M, ADAM28,
ANXA1, SPACA1, ZSCAN5A, GKN2, HOXC12, OR1L8, GPM6A, CD36, OR5M3, UBN1, YIPF6, PLA2G2A, ADRA1A, OR8A1, DLC1, DHX40, UBQLN2, SMARCAD1, ASF1A, SIN3B, SMIM31, PERP, PCDHA5, NUP133, DRC8,
BPIFB1, CITED2, KRTAP9-9, KRTAP9-3, XPO7, ZDHHC2, TCEANC, MRO, STX19, STEEP1, USP45, CWC27, MOB4, GLT1D1, CARD6, STPG2, KCND3, DUT-AS1, ZNF710, SPANXN4, SLC30A10, FTSJ1, ENTHD1, TRNP1, WWOX,
MS4A2, APELA, GNRH2, FNDC3B, PLAC8, FBXL4, OR51L1, PECAM1, ARL14EP, KLRC2, FLAD1, SLCO1B3-SLCO1B7, FGF10, OVOL2, TMPRSS15, STX7, NLGN4X, TNPO1, TMEM62, GLRX2, DDX39B, OPALIN, ATAD1, STAB2, DHTKD1,
PLXDC2, NDUFV1, UBE3C, TRIM39, TXLNB, BSCL2, PLIN2, PPP1R42, SPATA16, OR10J1, OBI1, MRPL49, CFC1B, FAU, PFKM, POLR3F, PHAX, HSPA4L, NOX1, APPBP2, MAPRE2, LCA5, ZAR1, S100A13, RPS27L,
DNAJC16, RFX3, EPN2, ZBTB40, CASP9, TRPS1, CDX4, KRTAP1-5, NIPAL2, SNX13, BCAS1, CD47, PNPLA7, OR2D3, SULT1E1, CMSS1, RXFP1, HERC2, STEAP1, CALCRL, TMEM107, PNLDC1, DEGS1, RIMKLB, PCDHB7,
BTC, CDV3, ZFHX4, SLCO1A2, ARL6, C1S, OR10G7, SVIP, OR12D2, ZMAT4, AKAP6, KIAA0232, PPP2R5B, CNOT2, RAPGEFL1, MPP4, APOL5, CRCT1, COPRS, PAICS, SEMA3A, FOXG1, SRPX2, NUMB, NUPR1,
TIGD2, FAM13A, SLC2A12, KRTAP10-11, RAB14, MYCBP2, EHF, ITLN1, RTN4IP1, C3, H2AC4, CENPN, H4C7, OR5D18, FBXW10, OSGEP, RPE65, MTFMT, OR2H2, SLC16A11, HLA-DQA1, HIPK1, OR4C5, CD5, SIAH1,
VANGL1, CARD8, AGPAT5, TAS2R16, TYRO3, CYP4Z1, FAM3B, RB1CC1, ARHGAP28, MYLK4, ARHGEF26, FAM186A, SMARCC1, TSC22D2, PDCD6IP, SMIM10, ARHGAP11A, KISS1, CCDC50, UGT2B15, ENO4, PACRG, DDX49, PDE1A, LEKR1,
MST1R, CCDC181, HLA-DRB1, RESF1, PLIN1, SCYGR8, CRADD, KRTAP20-3, MYL1, FMN1, CABCOCO1, SLC11A1, OR3A2, OGFOD2, CBL, MAGED2, RNF43, UGT2B28, TUBGCP5, SLC61A1, OTOL1, NCK2, PLXNA4, SPINK13, RCOR3,
ATP13A1, OR10X1, GRAMD2B, CRNKL1, FAM170B, CNTN5, KRT10, ZNF613, SPRR2D, VRK1, ANO5, OTOP3, MECP2, EEF2, SLC17A8, MRLN, NAE1, SYTL5, GALNT3, TRIB3, TTLL3, DIRAS3, CRISP3, EXT1, TCTN2,
IFNA1, OR5H1, GPHB5, PATL2, B2M, NUSAP1, IZUMO1, TMEM209, PHC1, CCDC198, TCEAL4, OR8J3, ANKRD49, CASP2, GZMA, MRE11, DUS2, SOCS5, RBM47, EXOC6, CD4, PHRF1, ZNF331, PKIA, NSUN3,
GXYLT1, ZGRF1, ZBTB20, CALU, RPAIN, HELB, OR2T12, HOMEZ, IL17D, GPA33, C1D, OR10A5, CSTPP1, KRTAP19-5, AGPAT4, SGPP2, FIG4, SMR3B, SCN8A, THEMIS, FCRL5, TYRP1, CSRP3, NTS, NECTIN3,
LRRC28, WDR75, OR4E2, FCGR1A, LCE1C, PLEKHG7, TMEM236, TRIM16, CPA4, ACTBL2, XXYLT1, IRF2-DT, ORAI1, LARS1, LELP1, BPY2C, KIR3DL1, SFTPA2, PHOX2B, NRP2, SLC39A6, CCPG1, PIERCE2, UGT2A1, ABCB4,
SGMS2, TMEM50A, ANKRD37, TMPRSS13, ZNF567, ANKRD45, ZNF614, MT1HL1, RSRP1, KAT14, CCNP, ABCE1, CDK8, SLC1A4, EIF4EBP3, NRM, C1QBP, CDH18, ERICH2, COPG1, PDS5B, KIR2DS4, CHRNA6, NUP107, STK35,
TNFSF15, TYMS, AGAP9, OR8H1, NUTM2B, NUTM2A, ACADM, RUBCN, OR5B2, P2RY13, CIRBP, CD19, MECR, NMS, OR13C8, APEX1, MAPKAP1, MS4A3, TAGLN3, LUZP2, ESS2, PAGE2B, NT5E, MLANA, CCNT1,
ZNF546, NUTM2F, LRCH1, MGAT4C, TRIM55, RDH16, LCE1D, BZW1, AOAH, GSTA1, TTBK1, CSNK2B, NXPE4, RAB29, KCNC2, ETV4, LRR1, RNF20, PGAP4, ZNF136, WDR36, ODAM, ACKR4, BARD1, KLHL20,
CHPT1, TNK1, EQTN, RTCA, GAPDHS, RHCE, LYZ, PCDHA11, POM121, PRKRIP1, CTAGE8, CTAGE15, CAV1, APOL3, ZNF564, USP53, DDIAS, GHR, ZBTB38, IFT88, MAGED4, SCGB1D2, CLASP1, ZZZ3, POLD1,
SNRNP48, OR6C74, SNX10, SMIM10L2B, KLF11, AGAP6, PAGE2, RALGAPA1, JCAD, DNAJC25, EIF1AY, DNAJC25-GNG10, AKR1C4, MARVELD2, YIF1B, ZNF24, FGF13, APOA2, OVGP1, RMND5B, SF3B1, TMLHE, NOX5, OR5H6, CALHM4,
RNF207, KBTBD12, CCDC81, SLC71A2, ZNF138, CFAP20DC, GJB1, SNTN, ANKRD18A, CCDC186, NDUFAB1, OR2T35, SERPINB5, NAALAD2, OR7D4, CCNI2, EIF2S3B, OR1J4, TLR10, HGS, PPP1R9A, SCG2, PALM, STARD6, OR5D3,
LLPH, CXCR1, MYH15, LDAF1, TMX4, HSFY2, ATP8A1, NBPF19, NAB1, PCDHA9, USP7, DEPP1, MDFIC2, TMEM51, ZNF366, CCDC86, ZNF589, POU2AF2, BDH1, CCDC54, OR2B2, PTOV1, STING1, JPH2, SCML4,
GPD1L, PPT2, SSU72L3, SSU72L5, SP140L, RNF128, MEF2A, CCDC127, CEBPZOS, PLPPR5, STIM2, CDK14, SLC9A9, OR7A5, PPRC1, OR7C1, DRC7, AGPS, PPIAL4A, PPIAL4C, DIPK1B, MAGEB5, TMEM141, KLRD1, NPIPB8,
SPANXN1, FEM1C, IL17RD, CROCC, TFEC, ITGA1, PELO, AARD, CRYGS, B3GALT2, OR10AG1, DPH5, PIK3C2G, CC2D2B, SUOX, ZNF333, RPL4, DHRS9, CRYGA, SLC35G3, ABHD2, UBN2, WASHC3, LRRC37A3, POTEB,
NPIPB11, PHF20L1, TMEM71, DGCR6L, GRINA, ERICH3, OR10G8, ZNF551, PABPC5, CHRNA1, SATL1, ARHGAP29, ADAM20, HMGN3, ZNF711, VPS41, ZSWIM8, APOBEC1, PLEKHN1, ATRX, SESN2, ST8SIA1, NEMF, CPSF6, LNX2,
NCAN, ZBTB3, HCAR3, CLCN3, PAX9, HTR1A, SH3BP5L, AASDH, MTR, IPMK, RASSF3, RBM7, OR4C13, EYA1, LGSN, PRKACB, FUZ, OR13A1, AFF1, CCL19, RNF138, PWWP3A, XRCC4, CEP295NL, SUMF1,
RASGRP1, KRTAP20-4, MCF2, FGFBP1, CLDN10, PARD3, METTL22, COASY, MNDA, PEX19, DTX1, LYAR, TAF13, GGPS1, EVC2, RNF150, CLDN2, MRGPRX1, VAMP8, CFAP20, GGCX, ECT2L, YPEL5, CD300LG, IHO1,
TMEM135, NIM1K, ERC1, SERPINB11, PIK3R4, SPINT4, GPR137B, NOS1AP, PARK7, KIFC1, TPCN2, CASP10, GTPBP8, DYTN, CHRFAM7A, MID2, DPY19L3, PCDHGA2, TGM3, TTPAL, MYC, ADAM18, RBPJL, PPP1R3A, LUC7L2,
FCRLB, NREP, HTN3, IFNA13, MAIP1, CHMP2B, TRIM22, ASCL3, ALDH8A1, LCOR, MRPS30, TREML2, CDY1, CDY2A, ITFG1, LACTB2, SRFBP1, RASSF8, POC5, ZNF560, AIG1, STATH, ODAD2, OR8U3, CDH11,
PRKD1, SBK3, RAC2, CNOT10, ELP4, IMMP1L, GRB7, TEDC2, GPR82, MYOM1, KIF20B, FASTKD4, TES, TAS2R30, ERI3, CREB3L4, CARMIL1, CFI, OR11H1, OR11H12, NIPAL1, MS4A10, UST, SEC23A, ALKBH8,
DCAF8, PCDHGB6, FAM81B, RAB12, SLC1A7, PHF13, A4GNT, RXFP2, TRIM54, HSPB3, OR51B6, PCDHB10, TRAM1L1, TSHZ2, NCSTN, COPA, OR2T5, WASHC4, ZNG1F, ZNF621, MTUS1, CCR5, NXPE2, CIBAR1, SYCP2L,
CHURC1-FNTB, MYH4, RUNDC3B, HSDL1, SIPA1L2, NRROS, PIGX, TAAR2, HOXD11, UGT2B11, COL5A2, GPATCH11, RNF141, TIRAP, ALG1L2, DOK1, TRAK2, ROBO2, DIDO1, DOK2, DCAF8L2, LAMP5, FNDC3A, GIMAP2, SLC35A1,
FGL2, WDR41, KLF8, DDX53, GALR1, TGFBRAP1, SART1, CHUK, SCG3, ADRA2B, TBC1D13, CDC7, TEX30, BSPRY, OR1A1, DNAJC15, SLC8A1, SPTLC3, ZBBX, OR7E24, TOMM20L, NBPF12, MTUS2, TUBGCP3, RAB6D,
CPA6, OR5H15, IFI44, TMEM182, SLC10A4, CCDC14, SLC67A2, PPP1R15A, SPRYD3, ARHGAP11A-SCG5, VPS13A, MUC19, PCDHB4, LRRC49, CRTAP, RPS6KC1, PDPK1, HERPUD2, SLFNL1, AK9, EIF3F, NR2F1, MBD3L2, ATP11A, CCNB1IP1,
CLNS1A, PCDHB14, FAM124A, NSF, SSX2B, OR2M5, B3GNT2, TRIML1, OR8B12, IL33R, IL18R1, DAAM1, SLC6A13, MAT1A, SKAP1, ABHD4, TBCC, OR2D2, SLC2A2, ARNT2, RNF148, PSEN2, FASLG, FCRL6, BPY2B,
DYNC2LI1, BPY2, N4BP2, SRY, MTMR2, NEIL2, FBXO40, SLC7A9, OR5AN1, NPIPB3, NPIPB4, SMIM36, LARP1B, MSRB2, PLPPR3, LAMB3, XRCC1, USO1, ZNF562, DNAAF4, EMB, FRG2B, ZNF154, GPR21, FRG2,
PAPOLG, FAM161A, PI3, PYHIN1, RAP1B, ANO6, ARMC8, IFT172, TMEM176B, CD200, SLC45A2, OR51I2, SRPRB, HHIP, CDYL, OR5L1, PSMD14, TRPC5OS, PLA2G4B, NFIL3, SEMA6D, SERPINA2, NAA50, OR9A2, DEFB113,
ATP6V1A, COL22A1, ABCD3, MED12L, CHGA, SETDB1, CDC37L1, PELI3, H2BC21, HOXA6, CTSS, ZIC1, RASA2, OR2M4, SPAG11B, DSG4, CSRP1, IMPG2, SPIN2A, PCDHGA12, KCNK16, CENPO, PTRHD1, CRISPLD1, MUSK,
OXSM, SPINT2, PIP4P2, OR14J1, KRT222, TIPARP, ERCC8, NDUFAF2, CYP2D7, SESN1, HAS3, CEP57L1, TRIM51, OSMR, ZNF502, TAB2, MIA, CEP44, CENPQ, PLP1, NDUFS4, MMUT, PLPPR2, ZSCAN16, OR5H14,
EDA, IFNA6, SLC5A2, BDNF, UBE2U, CAPZA3, AQP9, KRTAP21-2, MED31, ANGPTL3, MAGEC3, PLCZ1, MINDY1, PRUNE1, OR4Q2, KDM4F, RBM46, MAPK6, SPPL2A, RIPK2, F2RL2, ACOX3, SPATA32, TMEM45A, CASR,
CD1C, TAS1R1, TBC1D19, SDC2, TRAPPC1, CNTROB, GSG1, ARL2, CDRT4, DEPTOR, SYNPR, BMERB1, IL10RB, PNRC1, HIGD2A, KCTD11, CDH15, LIN7C, ZNF644, LRGUK, FSD1, PSMB1, WDR74, CASC3, TTC5,
CCNT2, FKBP3, GOLGA8B, KRR1, RPS3, ATRIP, GPR150, FAM209A, LCE5A, BCAS2, LPL, EIF5AL1, PMEPA1, TAS2R4, PCDHB12, XCL2, ZCCHC13, ZNF268, SCPEP1, CHL1, MPEG1, GABRR3, UXT, PCDHGB5, FUT8,
PPP1R12B, OIT3, OR9G9, HTATSF1, SLC36A3, CLCN5, ARAF, ZNF473, STRC, GZF1, TOM1, TTYH1, PCDHA3, ARHGEF7, PRKG1, CCAR1, RPS20, STAC, CDA, RNASEH2B, CA5B, RANBP17, ADAMDEC1, TTK, COMMD3,
CORO7-PAM16, OR56A1, FUT4, OR11H4, PIWIL4, ADAM10, STAG2, RPL37, DDRGK1, P2RY12, NPBWR1, KRTAP4-5, DEGS2, MT1B, ADH6, PRSS35, COPS3, R3HCC1L, NUDT11, PHB2, CCKAR, ZMYND8, FAM117B, TRO, VCY1B,
JAK2, METTL14, UBE2W, TUBB8, ARFGAP2, TAS2R3, MYOZ1, CHML, DISC1, MMP9, CRIPT, PTGES2, TRIM64B, ZNF23, IQCN, OR5AU1, DEFB116, SS18L2, NKTR, LYG1, AMELX, TIA1, H2AJ, BHLHE22, KRTDAP,
PCDH10, BRINP2, ATXN7L1, PDE6H, COL4A2, MYCBP, TMEM14C, CDKN2C, NMNAT2, CCDC148, NELL2, LOXL2, SLC22A9, MED25, PCDHB16, AWAT2, SQOR, FBXO48, ALS2, ZNF200, GJA1, ITGA6, FSD2, TRMO, EVC,
ANKRD22, LDB2, CRISP1, MELK, DNASE1L3, TBC1D7, TXNDC12, KIF27, OR4C12, CYP8B1, TBC1D17, ANKS4B, MKRN3, EFCAB7, LRRFIP2, OSTF1, NMRK1, OCM2, GLRA2, NOL6, CD163, DNAJC5B, PCDHA7, GLYCTK, OR4F6,
LMNTD1, KIAA0040, EIF3CL, OLR1, F13B, SUPT20HL1, UQCRC2, ZNF782, OR4C15, PFKFB2, PCDHB11, LMOD3, ZCCHC9, ASIC2, BORA, MZT1, KDM4D, CWC15, FBXW8, CASP5, KPRP, FAM168B, LYG2, TMEM108, TIMM50,
GSTM1, OR1S1, GLMP, MTFR1, TMC1, CIITA, OR4D2, NBPF1, PM20D1, GLRA1, GNAZ, XDH, ANGPT2, SERTM2, COX4I1, HRCT1, DNAH17, DEFB109B, TMEM244, MEP1B, ARHGEF33, ANTXR1, LDLRAD4, SUMF2, WDR89,
SOX4, CCDC18, TEK, DUSP5, CXCL11, TXNL4A, ZNF396, XPOT, LEAP2, SPEM1, MMP10, FSBP, ZDHHC5, OSTC, PHYHD1, PRR15, OR52B2, RAB18, RAB40AL, LPO, LRRC63, SCARB2, ARHGAP4, HSPA9, HAO1,
H3Y2, YY1, RNLS, CLU, MINDY3, KPNA2, BLTP1, DNA2, STON1-GTF2A1L, ZBTB35, IGSF11, RBBP9, TEX55, RPL38, APLF, HNRNPA3, ERICH6B, MCTP2, NUDT15, SUCLA2, OR6C2, TPGS1, CAPN12, RRP12, OR1A2,
TRIM15, PGAM4, FLRT3, RCE1, TMEM212, GBP7, SPAG5, GAN, LHCGR, SCYGR3, UNC5C, NAPEPLD, GOLGA6D, GOLGA6B, UTS2, KRTAP19-6, HTR2A, CARD16, HPGDS, HIKESHI, SPMIP7, CA7, EXO5, USP17L10, ST20-MTHFS,
TTC29, IFRD1, PXMP2, TRAF1, SIRT4, GNL3, OTUD5, DNAJC12, H3-4, GTF2H1, HCRT, CAMK1G, PARP16, TCHP, KRTAP27-1, PYDC1, HPS5, RRM2, PATE2, RFPL4A, ZNF800, IFITM3, ASB18, CHST7, GLRB,
BDP1, PAQR3, SLC17A3, GPAT2, SLC43A3, MRFAP1L2, TECPR1, ASB11, RTL3, LY96, TMEM117, ZNF765, GPR146, UBE2D1, ZBED2, VGLL1, IFT122, TBC1D8, CNOT11, EBF1, AHSA1, PARP11, TIMM21, RNF32, PRKAA1,
GIMAP1, GPR87, GIMAP1-GIMAP5, OMA1, TNFAIP2, CAMSAP3, MRPL58, OR9A4, RPS6KA6, BYSL, BNIP1, LSM14A, COL3A1, POLR2K, TMOD1, FLNB, BBS10, FAM13B, IP6K2, HBD, CTSA, TEX12, CYSLTR2, ATIC, ZNF492,
BDKRB2, KLHL29, DPT, RTKN2, MAGEA2B, PLXDC1, ZMYND15, EIF4E, KRTAP29-1, C5AR2, AREG, ITFG2, VN1R4, ADGRF1, CD1E, SHLD2, OR4A16, THSD4, PGAP1, DMXL1, UBC, PRAMEF18, KRTAP12-3, GUF1, PCSK9,
CAMK2B, ZWINT, LCA5L, GOLGA8S, GOLGA8F, SPACA3, H2AC6, SLC22A12, TNFAIP1, IFT20, KCTD13, NEK6, PDGFD, SPSB4, OR52E8, OR52E2, IFNA14, WIPF2, YJU2B, TUBB, MARCO, POU1F1, STK32A, MMP25, LINC02560

Link: https://ncbi.nlm.nih.gov/gene/4303
